# RIPK3 (receptor interacting serine/threonine kinase 3)

Organism: Homo sapiens
Source: KEA3, The Kinase Library library
Content: substrates predicted from peptide-array kinase motifs

Predicted substrates (838):
ABCA7, ABCB5, ABHD15, ABL2, ACADVL, ACD, ADAR, ADARB2, ADD1, ADD2, ADD3, ADRA1D, ADRB1, ADRB2, AGAP2, AHCTF1, AHNAK, AHNAK2, AJUBA, AKAP12, AKAP13, AKNA, AKT1, AMOT, AMPD1,
AMPD3, ANK3, ANKHD1, ANKRD17, ANLN, ANO1, APLF, APOBEC1, APOBEC3B, APRT, AQP2, AR, ARAP2, ARAP3, ARHGAP15, ARHGAP17, ARHGAP18, ARHGAP19, ARHGAP21, ARHGAP22, ARHGAP23, ARHGAP31, ARHGDIA, ARHGEF1, ARHGEF11,
ARHGEF17, ARHGEF18, ARHGEF2, ARL3, ARRB1, ASH1L, ASPM, ATAD2, ATG16L1, ATG2A, ATP11A, ATP13A1, ATP1A1, ATR, ATRX, BAHD1, BAIAP2, BAZ1A, BCAR3, BCAS1, BCOR, BCR, BIN2, BLVRA, BMPER,
BNIP3L, BOK, BORCS7, BRPF1, BRWD3, BYSL, CA13, CA14, CACNA1C, CAMK2G, CAMSAP2, CAMSAP3, CAP2, CARMIL1, CASKIN2, CASR, CBX4, CBY1, CCDC86, CCDC97, CCNY, CCNYL1, CCT5, CCT7, CDC25A,
CDC25B, CDC26, CDC27, CDC42BPA, CDC42BPB, CDC42EP1, CDC42EP4, CDCA2, CDCA5, CDK12, CDK13, CDK16, CDK17, CEBPA, CENPE, CENPL, CEP135, CEP170, CEP170B, CHCHD3, CHD1, CHEK1, CHERP, CHGB, CHORDC1,
CIC, CIITA, CKAP2, CLK4, CLTA, CNOT12, CNP, CNR1, COPS5, CPAP, CPSF3, CRACDL, CRYAB, CRYBG1, CTDSPL2, CTNNB1, CUL4B, CXXC5, CYBRD1, CYP2E1, DAB2IP, DAPK1, DAPK3, DAPP1, DBF4,
DCAF11, DCLRE1A, DCP2, DDA1, DDX20, DDX39A, DDX3X, DDX5, DDX54, DENND1B, DENND2A, DENND2B, DENND2C, DEPDC1B, DEPTOR, DGKZ, DHX15, DIAPH1, DIP2B, DLG1, DLG5, DMXL1, DNTTIP1, DOCK1, DOCK10,
DOCK2, DOCK5, DOCK6, DOCK7, DOP1A, DPP8, DPYSL5, DRD2, DSCAM, DSP, DTL, DTX1, DUOX1, DVL3, E2F6, EDC3, EEF2K, EFHD2, EI24, EIF2AK3, EIF3C, EIF3CL, EIF4ENIF1, EIF4H, ELP5,
ENAH, EP400, EPB41, EPB41L2, EPB41L4A, EPHA2, EPRS1, EPS8L1, ERBIN, ERN1, ESPN, ESYT2, EVL, EXO1, EXOC3L4, EXPH5, EZR, F2RL1, FAM114A2, FAM193A, FAM47A, FAM50A, FAM53B, FARP2, FASN,
FCHSD2, FGD5, FGD6, FMNL2, FMNL3, FNIP1, FOXO1, FOXO3, FOXO4, FXN, G6PD, GAB2, GAB3, GABRB3, GAREM1, GCOM1, GCSAM, GGA2, GIGYF1, GIT2, GMDS, GNA15, GNAZ, GNB2, GNB4,
GOLGB1, GPATCH2, GPATCH8, GPBP1L1, GPKOW, GPR15, GPR161, GPSM3, GRHL1, GRK7, GTF2F2, GTF3C1, GTPBP4, GUCA1B, H4C1, H4C11, H4C12, H4C13, H4C14, H4C15, H4C2, H4C3, H4C4, H4C5, H4C6,
H4C8, H4C9, HASPIN, HAUS8, HCN1, HECTD1, HECTD3, HECTD4, HEG1, HELLS, HJURP, HMGB1, HMGN1, HMGN2, HMGN5, HMGXB4, HNRNPA2B1, HOPX, HSP90AB1, HSPA4, HSPA4L, HSPA5, HSPB1, HTR2A, ICE1,
ICE2, IL2RA, ILK, INCENP, INPP5D, INPP5F, IPO7, IRAG1, IRAK1, IREB2, IRF2BP2, IRF2BPL, IRS1, IRS4, ITPR3, ITPRID2, IVNS1ABP, JAK1, JUP, KALRN, KANSL1, KAT5, KCNAB1, KCNAB2, KCNH2,
KCNJ1, KCNJ16, KCNK18, KCNK2, KCNK3, KCNK9, KCTD5, KCTD8, KDM3B, KDM5A, KDM5B, KIAA1217, KIAA1671, KIF11, KIF13B, KIF14, KIF15, KIF16B, KIF20A, KIF23, KIF2C, KIF3B, KIF4A, KIRREL1, KIT,
KMT2A, KMT2C, KMT2D, KNL1, L3MBTL3, LAD1, LAMTOR4, LARP4B, LAS1L, LCMT1, LEMD2, LGALS1, LIMD2, LIN9, LMO7, LPP, LRCH3, LRCH4, LRRC40, LRRC8B, LRSAM1, LTF, LTV1, LUZP1, LYST,
MACIR, MACO1, MADD, MAP1B, MAP2, MAP3K2, MAP3K20, MAP3K3, MAP3K4, MAP3K7, MAP3K8, MAP4K1, MAP4K2, MAP4K3, MAPKAP1, MARCHF7, MARCKS, MARF1, MARK3, MAST1, MAST2, MATR3, MBD4, MBP, MCF2L,
MCUB, MEX3D, MIA3, MIB1, MICAL2, MICALL1, MIDEAS, MINK1, MIS18BP1, MKI67, MLF2, MLIP, MLKL, MOB1A, MOB1B, MORC3, MPRIP, MRE11, MTMR10, MTMR12, MTUS1, MUC17, MUC6, MYBBP1A, MYBL1,
MYBPC1, MYBPC3, MYD88, MYG1, MYH10, MYH6, MYH7, MYO1G, NACA, NADK, NAPA, NAT10, NAV2, NAV3, NBEAL1, NCAPD3, NCAPH, NCF1, NDC1, NDRG2, NEB, NEK2, NET1, NF1, NFATC2IP,
NFIX, NHLRC2, NHSL1, NHSL3, NIBAN1, NIFK, NKD1, NKD2, NLRP2, NLRP3, NOC3L, NOP2, NOS3, NOTCH2, NOXO1, NPLOC4, NR3C1, NSD2, NTHL1, NUCB1, NUCB2, NUDC, NUMA1, NUMBL, NXF1,
OBSCN, OFD1, ORAI1, OSBPL10, OSBPL11, OXTR, P2RX3, P2RY2, P4HB, PABIR1, PABIR2, PALLD, PALM3, PALMD, PANK4, PAPOLG, PARD3, PBRM1, PBX1, PCDHB2, PCDHB5, PCDHGB7, PCM1, PCNX3, PDE4A,
PDE4B, PDE4C, PDE4D, PDLIM2, PDLIM5, PEBP1, PELI1, PEX16, PFN1, PHF2, PHF3, PHIP, PHKA1, PHKA2, PHKB, PHKG2, PHLDB1, PHLDB2, PHLPP1, PI4KB, PIGB, PIGT, PIK3AP1, PIK3C3, PIMREG,
PINX1, PKD2, PKP3, PLCG2, PLCH1, PLEK, PLEK2, PLEKHA2, PLEKHA6, PLEKHG4, PLEKHH1, PLIN1, PLIN5, PLPP7, PNPLA6, PNPO, POLR1E, POLR2M, PPHLN1, PPIA, PPIP5K1, PPIP5K2, PPP1R10, PPP1R12C, PPP1R3G,
PPP4R3A, PRAG1, PRDX6, PRKCA, PRKD2, PROSER2, PRPF38B, PRPF4, PRR12, PRR14L, PRRG4, PSAT1, PSMA2, PTGER4, PTOV1, PTPN12, PTPN13, PTPN21, PTPN22, PTPRA, PTPRB, PTPRM, PWWP2B, QARS1, RAB11FIP1,
RAB18, RABGAP1L, RACGAP1, RACK1, RAD9A, RAI1, RAI14, RAN, RANBP2, RANGAP1, RAP1A, RAP1GAP, RAP1GAP2, RAPGEF2, RAPGEF6, RASAL2, RASAL3, RASGRP2, RASIP1, RASSF1, RASSF8, RBM15, RBM39, RBM6, RC3H1,
REEP3, REEP4, RELA, RERE, RET, REV1, RFX7, RGCC, RGL1, RGL2, RGPD3, RGPD5, RGPD6, RGPD8, RGS10, RGS18, RGS2, RHOA, RIC1, RIN2, RMDN3, RND3, RNF111, RNF123, ROBO1,
ROCK2, RPA2, RPL13A, RPL15, RPL23, RPL28, RPL4, RPS11, RPS18, RPS6, RPS6KA3, RPS7, RRAD, RSRC1, RTF1, RTKN, RUBCN, RUNDC1, RUNX2, RUNX3, RYBP, SACK1B, SACK1H, SAFB, SAMD4B,
SAMSN1, SART1, SBDS, SCAF11, SCAF4, SCAPER, SCARF1, SEPHS1, SERPINB9, SERPINH1, SETD1A, SETD2, SETMAR, SF3B1, SFMBT1, SFR1, SGO1, SGO2, SGTB, SH2D3C, SH3KBP1, SH3RF1, SH3RF3, SHANK3, SHC1,
SHROOM1, SHROOM3, SHTN1, SLAIN1, SLC14A2, SLC18A2, SLC18B1, SLC20A1, SLC8A2, SLC9A5, SMC4, SMCHD1, SMTNL2, SNAI2, SNRPA, SNRPA1, SNX17, SNX8, SON, SOX9, SPATA13, SPATA18, SPATS2L, SPEG, SPIRE1,
SPN, SQSTM1, SRBD1, SRRM2, SRSF10, SRSF2, SRSF3, SRSF7, STARD13, STIM2, STK10, STOM, STON2, STX1A, STX1B, STX7, SUCO, SUGT1, SUN1, SYK, SYNE1, SYNPO, SYNRG, SYTL4, TACSTD2,
TAGLN, TANC1, TBC1D10B, TBC1D12, TBC1D22A, TBC1D23, TBC1D5, TBXA2R, TCF20, TDRD3, TEF, TERF2IP, TFAM, TFE3, TFEB, TGM3, TICRR, TIGD1, TJP2, TMC6, TMEM217, TMEM35A, TMEM51, TMX2, TNK1,
TNNI3, TNS2, TNS4, TOR4A, TP53, TP73, TPD52L2, TPX2, TRA2A, TRA2B, TRAF2, TRAK1, TRANK1, TRAPPC14, TRIM22, TRIM65, TRIO, TRIP6, TRPC5, TRPM2, TRPM7, TRPS1, TRRAP, TRUB1, TSC22D2,
TTC39B, TTN, TUBA1B, TUBA4A, TUBGCP2, TWIST1, UACA, UBA6, UBE2O, UBE4B, UBR5, UBTD1, UBTF, ULK1, UNC45A, UNC5B, USO1, USP10, USP13, USP33, USP43, UTP20, UTP25, UVRAG, VAPA,
VAV2, VCP, VDR, VIP, VIPR1, WASHC2A, WASHC2C, WDFY3, WDR13, WDR47, WDR62, WDR81, WEE1, WNK3, WWC3, XIRP2, XRCC5, XRCC6, ZBTB2, ZBTB44, ZC3H7A, ZDHHC5, ZFHX2, ZFHX3, ZFHX4,
ZFP36, ZFP36L1, ZKSCAN1, ZNF106, ZNF212, ZNF281, ZNF354A, ZNF354B, ZNF395, ZNF516, ZNF561, ZNRF2, ZSCAN12
